Organism: Homo sapiens
Source: ChEA3 tissue library, brain
Content: genes co-expressed with the factor in samples of this tissue

Co-expressed genes (300):
CALU, FSTL1, LAMC1, ADAM9, FAT1, SEPTIN2, KIRREL1, NOTCH2, IQGAP1, PTK7, FLNA, ITGB1, LAMB1, VCL, CTNND1, SEPTIN11, CTNNA1, FBN2, YAP1, CD164, COL5A2, GNG12, HSPG2, EIF4G2, PALLD,
MYOF, FLNB, MSN, FNDC3B, WWTR1, HEG1, DLG5, LRATD2, CDK6, CORO1C, FLNC, LIMA1, COL5A1, CLIC4, S100A11, SH3PXD2B, SEC61A1, ITGB5, HIF1A, FKBP10, SVIL, LAMB2, LTBP1, SLC38A2, TPM4,
COL4A2, ELK3, SELENON, CCDC80, WDR1, CALD1, PXDN, NONO, MRC2, ANXA1, TPM1, TRAM2, SH3BP4, GANAB, IGF2R, TMEM123, CALR, DAG1, FN1, NT5DC2, MYH9, PAICS, ANTXR1, LRRN1, CAPN2,
PLOD1, CNN2, HSP90B1, POGLUT3, COL12A1, DCBLD2, SEMA5A, HMGA2, TLN1, SP1, SLC4A2, ERRFI1, SERPINH1, ANXA5, LAMA4, SHC1, COL4A1, MEX3C, TNC, STT3A, FREM2, CTNNB1, GALNT10, CANX, MOXD1,
LAPTM4A, PRKDC, P4HB, XPO1, EXT1, ARSJ, AHNAK, TCF12, GPC6, CGB7, TGFB2, AJUBA, VIM, CBX5, FBN1, MXRA5, GPC4, TWF1, TP53INP1, IL17RD, BZW1, SPARC, KIF5B, EFNB2, LASP1,
PPIB, ADAMTS12, IGSF3, TNFRSF10B, PTGFRN, SLC16A1, TGFB1I1, COL18A1, TMBIM6, GALNT2, SCARF2, P4HA1, PDIA3, CD276, NRAS, TEAD3, LPP, IRS1, PLOD2, TRIB2, CAVIN1, NUP205, FKBP9, CHST3, SEC24D,
RAB31, IGFBP2, TAGLN, EZR, CELSR1, MEST, GNB4, ACTR3, TNPO1, NID1, CAP1, MMP14, MMP2, SLC39A7, NOTCH3, TMPO, RAI14, ARHGAP29, FOXM1, RPS2P5, NRP2, GNS, SP3, MAGT1, EFEMP2,
COL1A2, TRAM1, LMNB2, AGRN, CEMIP2, HDLBP, FABP7, MAP3K1, PDGFC, SUCO, CA12, ZKSCAN8, SOX9, TRIM28, ETV4, CCNG1, KLHDC8A, MCL1, GPX8, ERBB2, PRKD3, NEMP1, CTB-60B18.22, NEK6, PIEZO1,
SNAI2, DHX15, TMEM263, OSMR, RPL39, TMED10, NID2, DCHS1, ARF4, RACGAP1, LOX, SYNCRIP, BNC1, ADAM19, LOXL2, F2RL1, HMGCS1, TNFRSF12A, KRT18, PDLIM7, ACTN1, EMP1, SHROOM3, MYO1B, ADAMTS15,
ZNF217, ROBO1, VCAN, FZD6, GJD3, SEMA6A, TAGLN2, NIBAN2, RHOJ, FNBP1L, DDX3X, EYA4, SLC12A4, DSG2, TNFRSF10D, BMPR1A, KIF11, PLXNB2, DDX5, MYO1E, GNAI3, IGF2BP3, RRBP1, COPB1, WEE1,
P3H2, TNFRSF19, STT3B, VGLL3, DSP, CCDC14, EHD2, LAMA5, FAM114A1, SF3B1, MAN2B1, CGGBP1, MCFD2, COL4A5, GATA6, CDKN1A, CNOT1, RHOA, SH2D4A, EEF1G, PLAU, CDH11, SPRY4, PARP4, INPPL1,
TPM2, FRMD6, ABL1, G3BP1, RAVER1, TUBB, CD99, MYL12A, PTPN14, MYO1C, GATA3, PARVA, UBE2H, COL1A1, KDM3B, CDC42EP3, TAB2, TMED7, SALL2, PDS5A, PTPN13, MYL9, ACLY, MOV10, RHOC

Transcription factor: TEAD1 (TEA domain transcription factor 1)
